MRPL49 (Homo sapiens): relations recorded in MSigDB transcription factor motif sets

MRPL49 has its expression controlled by ATP12A; E2F1; E4F1; ELK1; FOXM1; MAF; MEIS1; NRF1; PAX4; RFX1; SP1; SPI1; YY1.